Organism: Homo sapiens
Source: Enrichr library PFOCR Pathways 2023
Set type: genes read from a pathway figure of a published paper
Resource: https://pfocr.wikipathways.org/

Genes (9):
- AKAP9 (A-kinase anchoring protein 9)
- DISC1 (DISC1 scaffold protein)
- DTNBP1 (dystrobrevin binding protein 1)
- FYN (FYN proto-oncogene, Src family tyrosine kinase)
- GRB2 (growth factor receptor bound protein 2)
- NRG1 (neuregulin 1)
- PSD (pleckstrin and Sec7 domain containing)
- RGS4 (regulator of G protein signaling 4)
- SRC (SRC proto-oncogene, non-receptor tyrosine kinase)

Gene set: PMC5050041 F1
Study: PMC5050041
